Organism: Mus musculus
Source: Enrichr library ChEA 2022
Set type: target genes near binding peaks of a transcription factor in ChIP experiments
Resource: https://maayanlab.cloud/chea3/

Genes (1027):
Abca3, Abca7, Abcc4, Abce1, Abhd11, Abtb2, Acaa1a, Acbd4, Acmsd, Aco2, Acot7, Acoxl, Actg1, Actr10, Actr2, Adam19, Adamts13, Adamts6, Adarb1, Add3, Adm, Adora2a, Adora3, Adprhl1, Aebp2,
Aff4, Ahdc1, Ahi1, Ahnak, Aif1, Akap10, Akap7, Aldh16a1, Aldh18a1, Alg14, Aloxe3, Alpk1, Als2, Amhr2, Amigo1, Amigo2, Anapc1, Ankib1, Ankmy1, Anxa1, Anxa13, Anxa5, Anxa7, Ap1m1, Ap1m2,
Ap1s1, Ap3d1, Apaf1, Apof, Apol6, Arf6, Arhgap17, Arhgap25, Arhgap30, Arhgef3, Arhgef5, Arhgef9, Arid3a, Arid5a, Arid5b, Arih1, Arih2, Arl1, Armcx3, Arrdc2, Asb2, Asxl1, Atf3, Atf6, Atf7ip,
Atn1, Atp11b, Atp13a2, Atp2a2, Atp6v0d2, Atp6v1a, Atp8b4, Atxn7l2, Axl, B2m, B4galt5, Banp, Bard1, Barx1, Bckdhb, Bcl11b, Bcl2l1, Bcl2l11, Bcl6, Bclaf1, Bet1, Birc3, Birc6, Bmper, Bmpr1a,
Bnip2, Bola1, Bola2, Bphl, Brca1, Brd2, Brs3, Bst2, Btbd9, Bysl, C1d, C1s1, C3, Cables2, Calr, Camk2a, Camta1, Capza1, Casp1, Casp3, Casp8, Cast, Catsper2, Cbfb, Cblb,
Ccnd2, Ccnd3, Ccnf, Ccnl1, Ccnt2, Ccr7, Cd226, Cd274, Cd300lb, Cd40lg, Cd47, Cd52, Cd53, Cd69, Cd82, Cd83, Cd86, Cdc20, Cdc37, Cdc50a, Cdc6, Cdc7, Cdh17, Cdk9, Cdkn2d,
Cds2, Cdyl2, Cebpd, Chd2, Chit1, Chkb, Chmp4b, Chsy1, Cib3, Cic, Cish, Clcf1, Clic1, Clpx, Cndp2, Cnga4, Cnih4, Cnot4, Ccr4, Comtd1, Cops4, Cops7b, Coq3, Coro1a, Cox7a2,
Cpeb4, Cpt1b, Crabp2, Creb1, Creb3l4, Crtam, Cry2, Crybb1, Csde1, Ctdsp1, Gip, Ctla4, Ctsb, Ctsd, Ctse, Ctsw, Cttnbp2nl, Cubn, Cxcl10, Cxcl11, Cxcr6, Cyb561d1, Cyba, Cysltr1, Dab2, Dars2,
Dbp, Ddah2, Ddr1, Ddx19b, Ddx24, Ddx5, Cr2, Dek, Dgat1, Dgka, Dgkg, Dnajb1, Dnajb5, Dnajc5, Dnm3, Dnmt1, Dnmt3a, Dnmt3l, Dock10, Dot1l, Dpagt1, Dph5, Dpysl2, Drc8, Dtx3l,
Dtymk, Dusp12, Dusp22, Dvl2, Dyrk2, E2f3, Ebp, Ece1, Edf1, Eef1d, Efna5, Egr2, Eif2ak1, Eif2ak4, Eif4e3, Eif4enif1, Eif4g3, Eif5a, Elf4, Elk4, Elmo1, Elmo2, Elovl1, Emb, Eml4,
Emp1, Enpp4, Entpd4, Eny2, Epha1, Ercc1, Esm1, Espn, Erf, Etfb, Etv3, Etv6, Ext2, Ezh2, Fancm, Fars2, Fas, Fastk, Fbxl19, Fbxo17, Fbxo2, Fbxo30, Fbxo44, Fgr, Fhit,
Fhl3, Fibp, Fiz1, Fkbp1a, Fkbp3, Flot1, Flywch1, Fos, Fosl1, Fosl2, Foxp3, Frat2, Frmd4b, Frmd6, Fscn2, Fth1, Fto, Furin, Fut4, Fxyd4, Fyco1, Gabarap, Gabrr3, Gadd45a, Gadd45b,
Gadd45g, Galns, Galnt3, Galnt6, Galnt7, Gatad2a, Gbp2, Gbp2b, Gbp4, Gbp5, Gcnt3, Gdf9, Gfi1, Gfpt1, Gfra1, Gga1, Gimap1, Gimap4, Gimap5, Gimap7, Gkap1, Glg1, Glipr1, Gmfg, Gna14,
Gnai2, Gnaq, Gng8, Gnpda2, Golga7, Got1, Gpha2, Gpm6b, Gpr146, Gpr15, Gpr18, Gpr33, Gpr4, Gpr65, Gps2, Grap, Grpel1, Gsk3a, Gstt2, Gtf2a2, Gsr, Gyg1, Gypc, Gzmb, Habp2,
Hars2, Hemk1, Hes7, Hexim1, Hfe, Hif1a, Hmbs, Cpd, Hook2, Hp1bp3, Hs2st1, Hsf2, Hsf2bp, Hspb6, Htatsf1, Huwe1, Dap, Icam1, Icos, Idh1, Ier3, Ifi27, Ifi35, Ifitm3, Ifna1,
Ifna2, Ifna4, Ifna5, Ifnar2, Ifng, Igfbp6, Igsf8, Ikbke, Il10, Il10ra, Il12rb1, Il12rb2, Il13ra1, Il17f, Il18r1, Il18rap, Il1rl1, Il21, Il23a, Il23r, Il24, Il2ra, Il6, Il6st, Il7r,
Ing5, Inpp5b, Iqsec2, Irak2, Irak4, Irf1, Irf2, Irf4, Irf7, Irf8, Irgm1, Irx3, Isg20l2, Itgal, Itih5, Itpr1, Jun, Junb, Katnb1, Kbtbd11, Kcna3, Kcnc1, Elk3, Kcnn1, Kcnn4,
Kcnq5, Kctd13, Khdrbs1, Kif3b, Kifc1, Sco1, Klf7, Klhl5, Klk6, Klrc1, Klrc2, Klrc3, Klrk1, Kmo, Kntc1, Kpna6, Kpnb1, Kremen2, Krit1, L2hgdh, L3mbtl3, Lag3, Lamc1, Lcmt1, Lcn10,
Lcn2, Lcp2, Ldhd, Leap2, Letmd1, Lfng, Lhx6, Lif, Lilrb4a, Lim2, Lime1, Lipe, Liph, Lix1, Lpp, Lpxn, Lrp8, Lrrc8c, Lsm11, Lsm4, Lta, Ltb, Ltbr, Luc7l, Ly9,
Lysmd1, Lzts2, Mad2l2, Maf, Maff, Magoh, Map3k5, Map3k8, Mapk14, Mapk6, Mapkapk3, Masp2, Matr3, Max, Maz, Mb, Mbd2, Mbnl2, Mcl1, Mcm3, Mdc1, Mdm4, Mef2c, Mefv, Mertk,
Mettl4, Mfhas1, Midn, Mllt3, Mllt6, Mmp14, Mnt, Mgat1, Mov10, Mpp4, Mrpl17, Mrpl18, Mrpl4, Mrpl43, Mrpl44, Mrpl52, Msh5, Mt4, Mag, Mtrf1, Muc1, Mvd, Mvp, Myct1, Myd88,
Myl1, Mylip, Myo1g, Myo3b, Myo5a, Mysm1, Nab2, Nbr1, Ncald, Ndel1, Ndufa3, Ndufv1, Ndufv2, Necap1, Nedd4, Nek11, Nek7, Nek8, Neu3, Nfat5, Nfatc3, Nfe2l1, Nfia, Nfil3, Nfkb2,
Nfxl1, Nherf1, Nipa1, Nipsnap3a, Nkg7, Myc, Npas4, Nqo2, Nr1d1, Nr2e3, Nr5a1, Nr6a1, Nras, Nrm, Nsf, Nsfl1c, Nsmce1, Nsun6, Nt5e, Nucb1, Nudcd1, Nudt13, Nudt21, Nudt5, Nudt8,
Nup153, Nup210, Nup93, Nup98, Nusap1, Nvl, Oaz1, Olr1, Omd, Opa3, Oprm1, Osbpl1a, Osbpl8, Osbpl9, Oscar, Osm, Ostn, Otud1, Otud4, Ovol2, P2rx3, P2rx4, P2rx7, P2ry12, P4ha3,
Paip2, Pak2, Pak6, Pank2, Paqr4, Park7, Parp11, Parp6, Parp9, Pask, Pcgf5, Pcna, Pdcd4, Pde11a, Pde6d, Pdia3, Pdzk1ip1, Pecam1, Pelo, Per1, Per3, Pex10, Pgm2l1, Phactr1, Phf1,
Phf11, Phf12, Phf20, Phf23, Phf5a, Phf6, Picalm, Pign, Pigx, Pik3ca, Pik3r5, Pin4, Pip5kl1, Pja2, Pkp3, Plac8, Plagl2, Plekhg2, Plp2, Plscr1, Pml, Pnp, Pnpt1, Pofut1, Pold4,
Polg2, Poli, Pon2, Pop4, Porcn, Ppa1, Ppil2, Ppm1k, Ppp1cb, Ppp1r13b, Ppp1r15b, Ppp1r3f, Ppp2r5b, Ppp2r5e, Ppp3cc, Pprc1, Pram1, Prdm15, Prdx2, Prdx6, Prkcq, Prm1, Prm2, Prm3, Pros1,
Prpf18, Prpf31, Prpf4b, Prps1, Prrg4, Prss12, Prtn3, Psd, Psen1, Psenen, Psma3, Psmb8, Psmb9, Psmc5, Psmd3, Psme1, Psme2, Ptch1, Ptger4, Ptges2, Ptgir, Ptpn2, Ptpn6, Ptpre, Pts,
Pxmp2, Tns1, R3hdm1, Rab10, Rab19, Rab20, Rab27a, Rab37, Rab4b, Rab5a, Rab5c, Rab8b, Rabgap1l, Rac2, Ranbp2, Rap2a, Rap2b, Rapgef6, Rara, Rassf5, Rbbp6, Rbbp9, Rbks, Rbl1, Rbm14,
Rbm15, Rbm27, Rbm3, Rbm4, Rchy1, Rcor1, Rer1, Rexo4, Rgs1, Rgs3, Rhoq, Rhov, Ribc1, Rassf4, Riok1, Riok2, Riok3, Ripk1, Ripk2, Rnaseh2a, Zfp36, Rnf149, Rnf157, Rnf166, Rnf182,
Rnf186, Rnf31, Rnh1, Rnpepl1, Rpl23a, Rpl27, Rps25, Rps6ka3, Rsbn1l, Rufy1, Runx1, Runx3, Rybp, S100a10, Samhd1, Satb1, Scand1, Scly, Scnm1, Scrt1, Sdc4, Sdf2, Sdf4, Sdhb, Sec23b,
Sec23ip, Sema3b, Sema4a, Sema4f, Sema4g, Sema6b, Sema7a, Sephs2, Sla, Serpinb9, Serpine1, Serping1, Sesn2, Aig1, Sf3a3, Sh2d3c, Sh3bp1, Sh3bp2, Sh3bp5, Shoc2, Siah2, Sirt4, Slamf1, Slamf7, Slamf8,
Slc11a1, Slc12a3, Slc13a1, Slc1a2, Slc1a4, Slc24a5, Slc25a19, Slc25a30, Slc26a8, Slc26a9, Slc29a2, Slc2a1, Slc35f5, Slc37a4, Slc39a1, Slc39a10, Slc39a4, Slc39a8, Slc41a1, Slc43a3, Slc4a2, Slc7a4, Slc7a7, Slc9d1, Smarcd2,
Smpdl3b, Snai3, Sned1, Snf8, Snrpa, Snx10, Snx25, Soat2, Socs1, Socs3, Sos2, Sox6, Spata2, Spcs2, Sphk1, Sphk2, Spred1, Spred2, Spsb2, Add1, Srebf1, Srebf2, Srgap2, Sri, Srm, Srp14,
Srrm1, Ssrp1, St6galnac4, St6galnac5, St7, St8sia1, Stag1, Stat1, Stat2, Stat3, Stat4, Stat5a, Stat5b, Stat6, Stk11ip, Stoml1, Stx11, Styk1, Supt4a, Surf1, Surf2, Surf4, Surf6, Sv2a, Syne1,
Syngap1, Syt11, Taf11, Taf12, Taf4b, Taf5, Tap1, Tap2, Tardbp, Tbc1d1, Tbc1d14, Tbc1d15, Tbc1d5, Tbx10, Tbxas1, Tcp1, Polk, Terf2ip, Tes, Tex12, Tex15, Tfpi, Tfpt, Tgfb1, Tgfbr2,
Tgfbr3, Thbs3, Thra, Thy1, Timm9, Timp2, Tjp1, Tle3, Tlr6, Tm9sf4, Tmco4, Tmed10, Tmem33, Tmem51, Tmem62, Tmem70, Tmem71, Tmod4, Tnf, Tnfaip8l2, Tnfrsf18, Tnfrsf25, Tnfrsf4, Tnfrsf8, Tnfrsf9,
Tnfsf10, Tnfsf11, Tnfsf14, Tnfsf8, Tnp2, Tnrc6b, Tom1l2, Topors, Tor1a, Tor1aip1, Tor1b, Lcp1, Tpd52l2, Tpi1, Tpst1, Tpst2, Tpt1, Tpx2, Traf1, Traf2, Trappc4, Treml2, Trex1, Trib2, Trim16,
Trim17, Trim2, Trim21, Trim27, Trim39, Trim46, Trim9, Trip4, Trpm6, Trps1, Ttbk1, Ttc21a, Ttyh3, Tuba8, Tubgcp5, Tulp2, Txlna, Txn2, Txnrd1, Tyk2, Ubb, Ube2l3, Ubl7, Ublcp1, Ubr1,
Ufc1, Ugdh, Upk1a, Upk3b, Uqcrc2, Usf1, Usp19, Usp21, Usp25, Usp38, Usp5, Uxt, Vamp3, Vat1, Vdac2, Vgll4, Vim, Vps28, Vps37b, Vps54, Vrk1, Vrk3, Wars2, Wasl, Wbp11,
Wdfy1, Wdr1, Wdr36, Wdr44, Wdr48, Whr1, Wnt1, Wnt10b, Xpo1, Xrcc6, Ypel1, Zap70, Zbp1, Zbtb1, Zbtb25, Zbtb32, Zc3hav1, Zdhhc20, Zfp1, Zfp36l1, Zfp62, Zfyve26, Zgpat, Znrf1, Zpbp2

Gene list: STAT4 19710469 ChIP-ChIP TH1 Mouse
Study: PMID:19710469
